TG(18:3(6Z,9Z,12Z)/20:3(5Z,8Z,11Z)/20:2n6)
Homo sapiens, Harmonizome dataset HMDB Metabolites of Enzymes

Link: http://www.hmdb.ca/metabolites/HMDB53014
Set type: metabolite
Association: protein-metabolite associations by manual literature curation
Measurement: association by literature curation

Genes (34):
APOA1, APOA4, APOA5, APOB, APOC3, APOE, CD36, CEL, CES1, CETP, CPT1A, CPT1B, CPT2, DGAT1, DGAT2, LIPA, LIPC, LIPE, LIPF, LIPG, LPL, MGLL, MOGAT1, MOGAT2, MOGAT3,
MTTP, P4HB, PLB1, PNLIP, PNLIPRP1, PNLIPRP2, PNPLA3, PNPLA4, SLC27A1
